Organism: Gallus gallus
Source: Gene Ontology annotations
Aspect: biological process
Evidence codes: IBA biological aspect of ancestor

Genes annotated directly: involved in, IBA (6):
- RPH3A (rabphilin 3A)
- CACNA1F (calcium voltage-gated channel subunit alpha1 F)
- DOC2B (double C2 domain beta)
- RPH3AL (rabphilin 3A-like (without C2 domains))
- CACNA1S (calcium voltage-gated channel subunit alpha1 S)
- CACNA1G (calcium voltage-gated channel subunit alpha1 G)

Further genes annotated to more specific terms (2):
HYAL3 SYT4

GO term: positive regulation of calcium ion-dependent exocytosis
Any process that activates or increases the frequency, rate or extent of calcium ion-dependent exocytosis.
Identifier: GO:0045956
Synonyms: up regulation of calcium ion-dependent exocytosis; up-regulation of calcium ion-dependent exocytosis; upregulation of calcium ion-dependent exocytosis
Parent terms: is a regulation of calcium ion-dependent exocytosis; is a positive regulation of regulated secretory pathway
Regulates: positively regulates calcium-ion regulated exocytosis
Child terms with annotated genes: positive regulation of dense core granule exocytosis (1); positive regulation of acrosomal vesicle exocytosis (1)
